# Bisindolylmaleimide I

Organism: Homo sapiens
Source: DSigDB
Evidence: kinase inhibitor profiling, RBC panel

Targets (15):
- RPS6KA6 (ribosomal protein S6 kinase A6): 3.97% of control activity at 0.5uM
- RPS6KA3 (ribosomal protein S6 kinase A3): 2.47% of control activity at 0.5uM
- PRKCE (protein kinase C epsilon): 0.49% of control activity at 0.5uM
- PRKCH (protein kinase C eta): 7.67% of control activity at 0.5uM
- RPS6KB1 (ribosomal protein S6 kinase B1): 11.56% of control activity at 0.5uM
- RPS6KA2 (ribosomal protein S6 kinase A2): 1.4% of control activity at 0.5uM
- RPS6KA1 (ribosomal protein S6 kinase A1): 4.67% of control activity at 0.5uM
- PRKCA (protein kinase C alpha): 6.27% of control activity at 0.5uM
- FLT3 (fms related receptor tyrosine kinase 3): 5.6% of control activity at 0.5uM
- GSK3A (glycogen synthase kinase 3 alpha): 11.17% of control activity at 0.5uM
- PRKCB (protein kinase C beta): 3.24% of control activity at 0.5uM; 12.59% of control activity at 0.5uM
- PIM3 (Pim-3 proto-oncogene, serine/threonine kinase): 1.9% of control activity at 0.5uM
- PRKCD (protein kinase C delta): 4.73% of control activity at 0.5uM
- GSK3B (glycogen synthase kinase 3 beta): 7.01% of control activity at 0.5uM
- PIM1 (Pim-1 proto-oncogene, serine/threonine kinase): 5.3% of control activity at 0.5uM
